OMIM Gene-Disease Associations
Organism: Homo sapiens
Source: Harmonizome
Disease- or phenotype-causing gene mutations for heritable human diseases or phenotypes curated from biomedical publications

{autoimmune thyroid disease, susceptibility to, 2}: AITD2
megakaryoblastic leukemia, acute: MRTFA, RBM15
retinal dystrophy, early-onset severe: ABCA4, LRAT
migraine, familial hemiplegic, 1, with progressive cerebellar ataxia: CACNA1A
ichthyosis, x-linked: STS
congenital cataracts, facial dysmorphism, and neuropathy: CTDP1
febrile seizures, familial, 2: HCN2
[resting heart rate]: ADRB1
atrial fibrillation, familial, 12: ABCC9
squamous cell carcinoma, burn scar-related, somatic: FAS
hyperphosphatasia with mental retardation syndrome 2: PIGO
amyotrophic lateral sclerosis 19: ERBB4
  A type of ALS caused_by mutation located_in ERBB4 gene located_in chromosome 2. (Human Disease Ontology, DOID_0060210)
meier-gorlin syndrome 5: CDC6
{systemic lupus erythematosus, susceptibility to, 4}: SLEB4
multiple sulfatase deficiency: SUMF1
hypoplastic left heart syndrome 2: NKX2-5
myasthenia gravis with thymus hyperplasia: MYAS1
[high density lipoprotein cholesterol level qtl 12]: LIPC
osteochondritis dissecans, short stature, and early-onset osteoarthritis: ACAN
{dermatitis, atopic, susceptibility to, 1}: ATOD1
cardiomyopathy, familial restrictive, 1: TNNI3
{schizophrenia 12}: SCZD12
cleft palate, isolated: UBB
{schizophrenia, susceptibility to, 4}: PRODH
chromosome 6q25-q25 deletion syndrome: DEL6Q24Q25
mental retardation, x-linked, syndromic 17: MRXS17
neutrophil immunodeficiency syndrome: RAC2
  Neutrophil immunodeficiency syndrome is a primary immunodeficiency characterized by neutrophilia with severe neutrophil dysfunction, leukocytosis, a predisposition to bacterial infections and poor wound healing, including an absence of pus in infected areas. (Orphanet Rare Disease Ontology, Orphanet_183707)
cone-rod dystrophy 13: RPGRIP1
mitochondrial complex iii deficiency, nuclear type 6: CYC1
{neuroblastoma, susceptibility to, 6}: NBLST6
